Gene list: calcification
Species: Homo sapiens
Database: Harmonizome dataset GeneRIF Biological Term Annotations
Set type: biological term
Association: gene-biological term associations from literature-supported statements describing functions of genes
Measurement: association by literature curation

Genes (127):
- ABCC6 (ATP binding cassette subfamily C member 6)
- ACE (angiotensin I converting enzyme)
- ADM2 (adrenomedullin 2)
- AGER (advanced glycosylation end-product specific receptor)
- AGT (angiotensinogen)
- AHSG (alpha 2-HS glycoprotein)
- AKT1 (AKT serine/threonine kinase 1)
- ALPL (alkaline phosphatase, biomineralization associated)
- ANKH (ANKH inorganic pyrophosphate transport regulator)
- AR (androgen receptor)
- AXL (AXL receptor tyrosine kinase)
- BGLAP (bone gamma-carboxyglutamate protein)
- BMP1 (bone morphogenetic protein 1)
- BMP2 (bone morphogenetic protein 2)
- BMP4 (bone morphogenetic protein 4)
- BMP7 (bone morphogenetic protein 7)
- C1QTNF3 (C1q and TNF related 3)
- C3 (complement C3)
- C5AR1 (complement C5a receptor 1)
- CA1 (carbonic anhydrase 1)
- CALU (calumenin)
- CAPN1 (calpain 1)
- CASR (calcium sensing receptor)
- CCR2 (C-C motif chemokine receptor 2)
- CD36 (CD36 molecule (CD36 blood group))
- CDKN1A (cyclin dependent kinase inhibitor 1A)
- CDKN2B-AS1 (CDKN2B and CDKN2A antisense cis and trans regulatory RNA 1)
- COL4A1 (collagen type IV alpha 1 chain)
- CRP (C-reactive protein)
- CTSD (cathepsin D)
- CXCL1 (C-X-C motif chemokine ligand 1)
- CXCL8 (C-X-C motif chemokine ligand 8)
- CYP1B1 (cytochrome P450 family 1 subfamily B member 1)
- CYP24A1 (cytochrome P450 family 24 subfamily A member 1)
- DDIT3 (DNA damage inducible transcript 3)
- DKK1 (dickkopf Wnt signaling pathway inhibitor 1)
- DNMT1 (DNA methyltransferase 1)
- EGR1 (early growth response 1)
- EIF4G1 (eukaryotic translation initiation factor 4 gamma 1)
- ENPP1 (ectonucleotide pyrophosphatase/phosphodiesterase 1)
- ESR2 (estrogen receptor 2)
- FGB (fibrinogen beta chain)
- FGF23 (fibroblast growth factor 23)
- FGF3 (fibroblast growth factor 3)
- GALNT3 (polypeptide N-acetylgalactosaminyltransferase 3)
- GAS6 (growth arrest specific 6)
- GATA3 (GATA binding protein 3)
- GGT1 (gamma-glutamyltransferase 1)
- HGF (hepatocyte growth factor)
- HIF1A (hypoxia inducible factor 1 subunit alpha)
- HMGB1 (high mobility group box 1)
- HPBP
- HSPA1A (heat shock protein family A (Hsp70) member 1A)
- HSPA4 (heat shock protein family A (Hsp70) member 4)
- HTRA1 (HtrA serine peptidase 1)
- IGF1R (insulin like growth factor 1 receptor)
- IL24 (interleukin 24)
- ITLN1 (intelectin 1)
- KL (klotho)
- LDLR (low density lipoprotein receptor)
- LEP (leptin)
- LMNA (lamin A/C)
- LPA (lipoprotein(a))
- LPL (lipoprotein lipase)
- MAPK14 (mitogen-activated protein kinase 14)
- MET (MET proto-oncogene, receptor tyrosine kinase)
- MGP (matrix Gla protein)
- MIR125B1 (microRNA 125b-1)
- MIR223 (microRNA 223)
- MIR30B (microRNA 30b)
- MMP13 (matrix metallopeptidase 13)
- MMP2 (matrix metallopeptidase 2)
- MSTN (myostatin)
- MSX2 (msh homeobox 2)
- MTHFR (methylenetetrahydrofolate reductase)
- NAMPT (nicotinamide phosphoribosyltransferase)
- NEWENTRY
- NFATC1 (nuclear factor of activated T cells 1)
- NLRP3 (NLR family pyrin domain containing 3)
- NOTCH1 (notch receptor 1)
- NOTCH3 (notch receptor 3)
- NPPB (natriuretic peptide B)
- NR3C2 (nuclear receptor subfamily 3 group C member 2)
- NT5E (5'-nucleotidase ecto)
- OCLN (occludin)
- OLR1 (oxidized low density lipoprotein receptor 1)
- ORAI1 (ORAI calcium release-activated calcium modulator 1)
- PDGFRB (platelet derived growth factor receptor beta)
- PIK3CG (phosphatidylinositol-4,5-bisphosphate 3-kinase catalytic subunit gamma)
- PLAUR (plasminogen activator, urokinase receptor)
- PON1 (paraoxonase 1)
- POU1F1 (POU class 1 homeobox 1)
- PTHLH (parathyroid hormone like hormone)
- RETN (resistin)
- RGL2 (ral guanine nucleotide dissociation stimulator like 2)
- RIGI (RNA sensor RIG-I)
- RUNX2 (RUNX family transcription factor 2)
- S100A8 (S100 calcium binding protein A8)
- S100A9 (S100 calcium binding protein A9)
- SACK1H (scaffolding CK1 anchoring protein H)
- SAMD9 (sterile alpha motif domain containing 9)
- SCAF1 (SR-related CTD associated factor 1)
- SERPINE1 (serpin family E member 1)
- SFN (stratifin)
- SIRT1 (sirtuin 1)
- SLC20A1 (solute carrier family 20 member 1)
- SLC20A2 (solute carrier family 20 member 2)
- SLC34A2 (solute carrier family 34 member 2)
- SMPD2 (sphingomyelin phosphodiesterase 2)
- SOST (sclerostin)
- SP7 (Sp7 transcription factor)
- SPP1 (secreted phosphoprotein 1)
- STIM1 (stromal interaction molecule 1)
- TGFB1 (transforming growth factor beta 1)
- THAP1 (THAP domain containing 1)
- THBD (thrombomodulin)
- TNF (tumor necrosis factor)
- TNFRSF11A (TNF receptor superfamily member 11a)
- TNFRSF11B (TNF receptor superfamily member 11b)
- TNFSF10 (TNF superfamily member 10)
- TNFSF11 (TNF superfamily member 11)
- TREML4 (triggering receptor expressed on myeloid cells like 4)
- TRPM6 (transient receptor potential cation channel subfamily M member 6)
- VDR (vitamin D receptor)
- VEGFA (vascular endothelial growth factor A)
- VKORC1 (vitamin K epoxide reductase complex subunit 1)
- WNT1 (Wnt family member 1)
